Gene set: Lung Female 20-29
Species: Homo sapiens
Database: Enrichr library GTEx Tissues V8 2023
Set type: genes expressed above or below average in a tissue or tissue sample
Resource: https://gtexportal.org/home/

Up-regulated or higher (100):
ABCA3, ACOXL, ACP5, ACVRL1, ADAMTS8, ADGRF5, AGER, ALPP, ANOS1, ATP11A, CACNA2D2, CALCRL, CASS4, CCL23, CD101, CEACAM6, COL6A5, CSF2, CSF3, CTSH, CYP1A1, DKK2, DRAM1, EFCC1, EMP2,
EPAS1, FCN3, FGFR4, FLRT3, FOLR1, FPR3, GGTLC1, GJA5, GPRC5A, HHIP, HTR3C, ICAM1, IL33R, INMT, KCNS3, KRT7, LAMP3, LBH, LPCAT1, LRRN4, LTK, MARCO, MS4A15, MSLN, NAPSA,
NDNF, NFKBIA, NKD2, NPC2, OR6N2, PALD1, PHEX, PLEKHH2, PTPRB, RAMP3, RBMS2, RGCC, RHOBTB2, RIPPLY3, RNF145, ROS1, RS1, RSPO4, SCGB3A2, SDR16C5, SFTA2, SFTPA1, SFTPA2, SFTPB, SFTPC,
SFTPD, SLC34A2, SLC39A8, SLC6A14, SLC6A4, SLCO2A1, SLCO4C1, SLIT2, SMAD6, SNX30, SUSD2, TBC1D2, TBX2, TBX4, TCF21, TEK, TFPI, TMEM100, TMEM125, VEGFD, VEPH1, VIPR1, WNT2, WNT3A, XAGE2
